Conus pennaceus: curated Gene Ontology annotations
Source: UniProt-GOA
Evidence codes: EXP inferred from experiment; IPI physical interaction

extracellular region (cellular component, GO:0005576)
- Q9BPE9 (Chi-conotoxin PnID): located in, EXP PMID:36827103
- P56711 (Gamma-conotoxin PnVIIA): located in, EXP PMID:9484216
- Q9BP55 (Mu-conotoxin pn4c): located in, EXP PMID:11158371
- P50985 (Alpha-conotoxin PnIB): located in, EXP PMID:8068627
- P0DL85 (Conotoxin Pn3a): located in, EXP PMID:28831846
- P50984 (Alpha-conotoxin PnIA): located in, EXP PMID:8068627

protein binding (molecular function, GO:0005515)
- P50984: enables, IPI with UniProtKB:Q8WSF8 PMID:15951818
